RAD21-21589869-MESC-MOUSE
Mus musculus (genes given as human orthologs), Harmonizome dataset ChEA Transcription Factor Binding Site Profiles

Study: PMID:21589869
Set type: transcription factor binding site profile
Association: gene-transcription factor binding site profile associations from low-throughput or high-throughput transcription factor functional studies
Measurement: association by data aggregation

Genes (1858):
AAAS, AADAT, ABCA5, ABCC3, ABCG4, ABLIM2, ABRA, ABTB1, ABTB2, ACADS, ACBD4, ACHE, ACOD1, ACOT11, ACP1, ACP7, ACRBP, ACSL4, ACSS2, ACTA2, ACTN2, ACTR5, ADAM12, ADAM18, ADAM33,
ADAM7, ADAM9, ADAMTS14, ADAMTS17, ADAMTS6, ADAMTS8, ADAMTS9, ADAMTSL5, ADGRA3, ADGRB1, ADGRE5, ADH7, ADIPOQ, ADK, ADM, ADRA1D, ADRA2B, ADRB3, AFAP1, AFG1L, AFMID, AGBL3, AGGF1, AHDC1, AHI1,
AHNAK, AIF1, AIRE, AJUBA, AK1, AKAP1, AKIP1, AKNA, AKR1C3, ALDH1A2, ALDH2, ALDH3B1, ALDH7A1, ALK, ALKBH4, ALKBH7, ALOX12P2, ALPK3, AMACR, AMOTL2, AMZ2, ANKFN1, ANKRD1, ANKRD10, ANKRD35,
ANKRD63, ANKS6, ANKUB1, ANLN, ANO1, ANO8, ANXA10, ANXA6, AOC2, AOX1, AP1B1, AP1G2, AP1M1, AP1S2, AP4E1, APOA1, APOB, APOBEC2, APOBEC4, APOC2, APOL2, APP, AQP5, AQP8, ARF5,
ARF6, ARFGAP1, ARGLU1, ARHGAP19, ARHGAP27, ARHGAP29, ARHGAP35, ARHGEF18, ARHGEF25, ARHGEF37, ARID3A, ARL14EP, ARL5C, ARL6, ARMC12, ARMC7, ARMCX6, ARPC5, ARRDC3, ARSA, ARVCF, ASAP2, ASAP3, ASB10, ASB15,
ASB16, ASB4, ASF1B, ASGR1, ASIC1, ASRGL1, ASS1, ASTL, ATG101, ATG12, ATG2B, ATOX1, ATP11B, ATP12A, ATP1A3, ATP5MJ, ATP6AP1L, ATP6V1G2, ATP7B, ATP8B1, ATP9B, AUH, AXIN2, AXL, AZIN1,
B3GNT2, B3GNT6, B3GNT8, B4GALNT3, B9D1, BAALC, BBIP1, BCAN, BCAS2, BCAT1, BCDIN3D, BCL11A, BCL6, BCL9L, BCR, BDH2, BHLHE22, BHLHE23, BHLHE40, BHMT, BICDL2, BID, BIRC7, BKGD, BLK,
BLOC1S4, BMP1, BMP2, BMP6, BMPR1B, BMS1, BNIP2, BOC, BOLA2, BORCS5, BPGM, BRF2, BSN, BTBD16, BTBD18, C11orf52, C11orf86, C12orf56, C18ORF21, C19orf12, C1orf50, C1QA, C1QB, C1QTNF9, C1RL,
C2CD4A, C2CD4B, C2CD4D, C3orf18, C3orf52, C8orf76, C9orf152, C9orf50, C9orf72, CACNA1I, CACNG3, CAGE1, CALHM5, CALM1, CALU, CAMSAP1, CAMTA2, CAND2, CAPN11, CAPN13, CAPN8, CAPN9, CARD11, CASP2, CASTOR1,
CAT, CATSPER2, CATSPERG, CAVIN1, CAVIN3, CBLC, CBR3, CBX8, CCAR2, CCDC110, CCDC124, CCDC126, CCDC175, CCDC182, CCDC187, CCDC42, CCDC51, CCDC60, CCDC73, CCDC77, CCDC80, CCDC85C, CCIN, CCL1, CCL17,
CCL7, CCN2, CCND1, CCP110, CCT4, CCT5, CD164, CD207, CD24, CD248, CD300LB, CD300LG, CD3G, CD5, CD7, CD82, CDADC1, CDC16, CDC42BPG, CDH10, CDH12, CDH23, CDH7, CDIP1, CDK18,
CDK3, CDK5RAP3, CDKL2, CEACAM16, CEACAM19, CEBPB, CEBPD, CEBPE, CELSR1, CELSR2, CENPB, CENPM, CENPO, CEP126, CEP70, CERS2, CFAP126, CFAP157, CFAP276, CFAP44, CFAP77, CFAP97D1, CFB, CGREF1, CHCT1,
CHD2, CHD5, CHD9, CHIT1, CHLSN, CHMP1A, CHMP6, CHRNA1, CHRNB4, CHST1, CHST10, CHST2, CHST8, CHTF8, CIAO3, CIC, CIDEC, CILK1, CIMIP2B, CIPC, CIRBP, CIRSR, CISD1, CISD2, CISH,
CITED2, CKB, CLCA3P, CLCA4, CLCNKA, CLCNKB, CLDN11, CLDN15, CLEC10A, CLEC1B, CLEC4G, CLIP2, CLMB, CLPSL2, CLSPN, CLU, CMKLR2, CMTM3, CMTM5, CNN2, CNNM2, CNOT10, CNOT7, CNTFR, CNTN3,
CNTNAP1, CNTNAP2, CNTNAP4, COG1, COIL, COL13A1, COL14A1, COL1A1, COL1A2, COL23A1, COL3A1, COL6A4P1, COL6A5, COLEC10, COPB1, COPG1, COQ5, CORO7, COX17, COX5A, COX6A1, COX6A2, COX7A1, COXFA4L2, CPE,
CPED1, CPN2, CPNE4, CPXM1, CRACR2A, CRB2, CREB3L1, CREBL2, CREG2, CRK, CRLF3, CRTC3, CRYBG1, CRYGS, CSAD, CSDC2, CSF3, CSGALNACT1, CSHL1, CSMD1, CSTL1, CSTPP1, CTCFL, CTDSP1, CTNNB1,
CTNNBIP1, CTRL, CUX1, CWF19L1, CWF19L2, CXCL12, CXCL17, CXCL2, CXCL3, CYB5D1, CYB5R2, CYB5R3, CYGB, CYP17A1, CYP19A1, CYP21A2, CYP2S1, CYP2U1, CYP3A7, CYP4F12, CYP4F2, DACT1, DACT3, DAGLA, DAND5,
DAPK2, DBN1, DBR1, DBT, DCAF1, DCAF11, DCAF8, DCLK2, DCTPP1, DCUN1D2, DCUN1D3, DDB1, DDC, DDX20, DDX25, DDX47, DDX56, DENND1A, DENND2A, DENND2B, DENND5A, DENND5B, DENR, DEPP1, DERA,
DESI1, DGAT2, DGKE, DGKQ, DGUOK, DHDH, DHH, DHRS11, DHRS3, DHRS7, DHX58, DHX8, DIO2, DIS3L2, DKK4, DLEC1, DLX3, DMAP1, DNAAF3, DNAH17, DNAI7, DNAJB8, DNAJC12, DNAJC25, DNAJC27,
DNALI1, DNASE1L3, DOCK2, DOCK6, DPH3, DPM2, DPP3, DPYS, DPYSL3, DRAM1, DRC10, DSE, DSEL, DSN1, DTD2, DTX1, DUOXA1, DUSP23, DYNC1H1, DYNLT5, EBF4, ECD, ECHDC3, ECSCR, EDARADD,
EFCAB5, EFHD2, EFNA3, EFNB1, EHD2, EIF1AX, EIF1B, EIF2AK1, EIF3F, EIF4E2, EIF4E3, EIF4G3, ELMOD3, ELN, EML2, EMP2, EMX2, ENC1, ENO2, ENPP5, ENTPD6, EOGT, EPB41L4B, EPB41L5, EPHB2,
EPHB3, EPHB6, EPHX1, EPN2, EPOP, ERAP1, ERCC1, ERCC4, ERF, ERG28, ERI1, ERMAP, ESRP1, ETNK1, EVA1C, EVC, EVPL, EXOSC2, EXTL1, F11, F2RL3, FA2H, FABP12, FABP5, FADS3,
FAIM2, FAM110B, FAM161A, FAM171A2, FAM174C, FAM184B, FAM185A, FAM187B, FAM194C, FAM209B, FAM20A, FAM20B, FAM219A, FAM220A, FAM234B, FAM241B, FAM3D, FAM43A, FAM50B, FANCE, FASTKD5, FAT4, FBL, FBLIM1, FBP1,
FBXL20, FBXO28, FBXO43, FBXO48, FBXW10, FBXW4, FBXW8, FCGR1A, FCHO1, FCRL6, FDXR, FEN1, FERMT1, FERRY3, FEV, FFAR1, FGF17, FGF19, FGL1, FHOD3, FIBCD1, FICD, FJX1, FKRP, FLNB,
FLVCR2, FLYWCH2, FMC1, FMNL1, FMOD, FNDC8, FNTA, FNTB, FOSB, FOSL2, FOXA1, FOXC2, FOXN1, FOXS1, FRMD8, FRRS1L, FSTL4, FURIN, FXN, FXR2, FXYD2, FXYD4, FYB2, G6PD, GABRP,
GABRR3, GAD1, GADD45A, GADD45B, GAL3ST3, GALNT15, GALP, GARIN1A, GAS1, GAS2L2, GAS6, GASK1B, GATB, GATD3, GBP3, GDF6, GDNF, GEMIN8, GFOD1, GFOD2, GFRA2, GGNBP1, GGT5, GGT6, GGTA1P,
GIMAP8, GIPC2, GIPR, GIT1, GJA1, GJB3, GJC3, GLI1, GLIPR2, GLO1, GLRA1, GLTP, GMFG, GNA11, GNA14, GNAQ, GNAS-AS1, GNAT1, GNB1L, GNG10, GNPTAB, GOLGA7, GOLGB1, GOLIM4, GOLT1A,
GOSR2, GOT1, GP1BB, GPAT2, GPC1, GPHA2, GPKOW, GPR107, GPR137, GPR149, GPR160, GPR162, GPR19, GPR4, GPR55, GPR61, GPR84, GPX8, GRAMD4, GRID1, GRN, GRPEL1, GSDMC, GSE1, GSTA4,
GSTT2, GTF2IRD2, GTF3C1, GTSF1L, GUCY1A2, GUCY2GP, GULOP, GYPA, H1-9P, H2AC12, H2BC11, H3-3B, H4C3, H6PD, HACL1, HADH, HAPLN1, HBP1, HDC, HECTD1, HERPUD2, HEXD, HGFAC, HHLA1, HINT1,
HIP1, HIPK1, HIPK2, HIPK3, HLA-A, HLA-DMA, HMG20A, HMX3, HOOK2, HOXA13, HOXA6, HOXA9, HOXB13, HOXB5, HOXB8, HOXC10, HOXC8, HOXD3, HPCA, HPD, HPN, HPSE, HRC, HRG, HS6ST1,
HSD11B2, HSD17B12, HSD17B7, HSD3B7, HSPB8, HSPB9, HTATIP2, HTR1A, HTR1B, IBTK, ID2, IDE, IDNK, IDUA, IER3IP1, IFI30, IFIT2, IFITM2, IFITM3, IFNL3, IFRD1, IFT25, IFT38, IGFBP1, IGFBP2,
IGFBP3, IGFBP4, IGFBP5, IGFBP7, IGLON5, IGSF10, IGSF3, IGSF8, IL13, IL17B, IL20RA, IL20RB, IL6, IL6ST, IL9, IMMP1L, IMPDH1, INKA1, INMT, INS, INSRR, INTS14, IRAK2, IRF2BP1, IRF5,
IRX3, ISCU, ISG20, ITFG2, ITGA2, ITGA3, ITGB3BP, ITGBL1, JAGN1, JAM2, JCHAIN, JPH2, JRK, JRKL, JUN, JUNB, KAT2A, KAZN, KCNC1, KCND2, KCNH1, KCNIP3, KCNJ11, KCNJ2, KCNK9,
KCNN1, KCNN2, KCNQ2, KCTD11, KCTD16, KDM6B, KHDRBS3, KIF18B, KIF21A, KIF24, KIF26B, KIF27, KIF5A, KIFC2, KIFC3, KIRREL3, KLF10, KLHDC10, KLHDC9, KLHL42, KPNA7, KRR1, KRT12, KRT14, KRT72,
KRT85, KRTAP3-3, KRTAP5-2, KRTCAP2, KSR1, L1TD1, LAG3, LARP6, LATS2, LCTL, LDHD, LDLRAD4, LETM1, LETM2, LGALS12, LGALS2, LGALS8, LGALS9, LGI4, LGMN, LGR6, LGTN, LHFPL2, LHFPL7, LIMA1,
LIMK2, LIN28B, LIX1, LMNA, LMO1, LOC100129924, LOC102723545, LOC102723903, LOXHD1, LPIN1, LPIN3, LRCOL1, LRIT1, LRP12, LRP2, LRP6, LRRC2, LRRC3B, LRRC4C, LRSAM1, LRTOMT, LSM11, LSM4, LTB4R2, LTBP4,
LURAP1, LY6D, LYNX1, M6PR, MACROD1, MAD2L1, MAFB, MAGEL2, MALAT1, MAN2A1, MANSC1, MAP1LC3A, MAP2K3, MAP3K1, MAPK6, MAPK9, MAPKAPK2, MAPKBP1, MARS2, MARVELD1, MASP1, MASP2, MATCAP1, MATN1, MC3R,
MC5R, MCIDAS, MCM3, MCM5, MCU, MED11, MED14, MED23, MED29, MEG3, MEGF10, MEGF8, MEI1, MEN1, MERTK, MEST, METAP1D, METTL14, METTL2A, METTL4, MFSD2A, MFSD2B, MFSD6L, MGST3, MIDN,
MIGA2, MIR129-1, MIR129-2, MIR130A, MIR141, MIR145, MIR146B, MIR187, MIR194-2, MIR205, MIR26B, MIR326, MIR449C, MIR497, MIR499A, MIR7-2, MIR759, MIR760, MIRLET7B, MLF2, MLLT1, MME, MMP28, MOB3A, MON1B,
MPL, MPP2, MPP3, MRGBP, MRGPRG, MRM1, MRO, MRPL10, MRPL15, MRPL4, MRPS14, MRPS21, MRTFA, MS4A10, MS4A15, MSANTD1, MSL2, MST1R, MTHFD1L, MTHFSD, MTNR1A, MTSS1, MTUS1, MUSTN1, MXRA7,
MYBPC3, MYC, MYCL, MYCN, MYL12B, MYLK2, MYO1E, MYO1F, MYOG, MZF1, NAA35, NABP1, NACC2, NAGLU, NAGPA, NAPEPLD, NAT10, NAT9, NBL1, NCAM2, NCAPG, NCBP3, NCOA3, NCOR2, NDRG2,
NDUFA6, NDUFA7, NDUFAF4, NDUFAF6, NDUFS2, NDUFS7, NECAP2, NEDD4L, NEK10, NEK2, NEK8, NEMP1, NEO1, NES, NF1, NFATC1, NFATC2, NFATC4, NFIC, NFIX, NFKB1, NFKBIE, NFYC, NHEJ1, NHERF1,
NHLRC1, NHLRC3, NHP2, NIFK, NIPA1, NME8, NMRK2, NMS, NOB1, NOG, NOL6, NOP10, NOP14, NOP9, NOS2, NOS3, NOSTRIN, NOTUM, NPAS4, NPBWR1, NPC2, NPDC1, NPFF, NPHP3, NPHS1,
NPM1, NPM2, NPR2, NPTN, NPY1R, NQO1, NRBF2, NRBP2, NRF1, NRG4, NRP1, NRP2, NRSN2, NT5C3B, NTN5, NUAK2, NUDT2, NUDT4, NUP42, NWD1, NXN, NXNL1, OAF, OCSTAMP, OLFM1,
OPA1, OPN4, OPTC, OR2AG2, OR2B11, OR2C1, OR2V2, OR51D1, OR6C76, ORAI1, OSBPL3, OSCAR, OSGIN1, OSR2, OTULINL, OVCH2, P2RX1, P2RX6, P3H2, P3H4, PACS1, PADI2, PADI4, PAFAH1B3, PAFAH2,
PALLD, PALS2, PARK7, PAX2, PAXIP1, PBLD, PCDH17, PCDH8, PCDHA12, PCDHA4, PCDHA9, PCDHB10, PCDHB11, PCDHB12, PCDHB13, PCDHB15, PCDHB16, PCDHB18P, PCDHB19P, PCDHB2, PCDHB4, PCDHB5, PCDHB7, PCDHGA11, PCDHGA12,
PCDHGA4, PCDHGB3, PCDHGB5, PCMTD1, PCP4, PDCD10, PDCD6, PDE11A, PDE4C, PDE5A, PDGFC, PDGFRA, PDGFRL, PDLIM1, PDPR, PDXP, PDZK1IP1, PEAK1, PEDS1, PEG10, PENK, PEX10, PEX11B, PEX26, PFAS,
PFDN1, PFKL, PFN2, PGA5, PGCKA1, PHGDH, PHLDA1, PHLDA2, PHLPP1, PHYH, PHYHD1, PICK1, PIGC, PIGQ, PIGV, PIGY, PIK3R2, PIMREG, PINK1, PIPOX, PIRT, PITPNM3, PITX2, PITX3, PIWIL1,
PIWIL4, PKNOX2, PLA2G2F, PLA2G4A, PLA2R1, PLAAT5, PLAGL1, PLCD1, PLCG1, PLCL1, PLD1, PLEKHA2, PLEKHB1, PLIN2, PLK2, PLP1, PLRG1, PMEPA1, PML, PMP22, PMPCB, PNCK, PNLIPRP2, POLD4, POLE4,
POLG2, POLI, POLQ, POLR1E, POLR3GL, POLR3H, POLR3K, POMC, POP4, POP5, POU2AF2, POU2F2, POU5F1, PPA2, PPDPF, PPFIA3, PPIA, PPIL1, PPM1J, PPM1N, PPP1R12C, PPP1R1A, PPP1R1B, PPP1R2, PPP1R36,
PPP1R8, PPP5C, PPP6R2, PPP6R3, PPRC1, PPT2, PPY, PRDM1, PRELP, PREX1, PRICKLE1, PRKAA2, PRKAB2, PRKCD, PRKCG, PRND, PROC, PRODH2, PROK1, PRR5, PRRT4, PRSS33, PRSS35, PSEN2, PSMB4,
PSMD3, PSMD7, PTGER3, PTGER4, PTH2R, PTP4A3, PTPN21, PTPN7, PTPRO, PTPRVP, PTS, PUS7L, PXYLP1, PYCR2, PYROXD1, PZP, QPRT, QRFPR, QRICH2, QSER1, QTRT1, R3HCC1, RAB11FIP1, RAB11FIP4, RAB12,
RAB17, RAB25, RAB27A, RAB3A, RAB5B, RAB7A, RABIF, RAC3, RAD1, RAD17, RAD54L2, RAE1, RAMP2, RANBP3, RAP1A, RAPSN, RARB, RARG, RASD1, RASD2, RASGEF1C, RASSF3, RASSF5, RBM45, RBM4B,
RBM5, RBPJ, RCAN3, RCN3, RDH13, RECQL, REEP4, REEP5, REG4, RELL1, RELT, REN, RERG, REX1BD, REXO2, RFC3, RFNG, RFPL4A, RGMA, RGMB, RGR, RGS16, RHBDL3, RHBG, RHCG,
RHOB, RHOF, RHOU, RIMBP3, RIOX2, RIPK3, RLBP1, RLN3, RMC1, RMP64, RNASEH2A, RNASEH2B, RNASEL, RND2, RNF125, RNF141, RNF144A, RNF150, RNF215, RNF220, RNF43, RNPEP, ROBO4, ROR2, RPAP1,
RPL19, RPL41, RPP14, RPP25L, RPP30, RPS15A, RPS6KA4, RPTOR, RREB1, RRP15, RRP9, RRS1, RSPH1, RTL5, RTL9, RTN4RL1, RUFY4, RUNDC3B, RXFP2, RXFP3, S100A11, S100A14, S100A6, S100A7A, S100Z,
S1PR1, SAA3P, SAE1, SAMD4A, SAMHD1, SAV1, SCD5, SCFD2, SCGB1A1, SCGB1C1, SCN2A, SCN2B, SCNN1G, SCRN1, SCRN2, SDC3, SDHAF1, SDHAF2, SDHB, SEC14L1, SEC14L5, SEC22C, SEC24C, SEC31B, SELENOM,
SELPLG, SEMA3B, SEMA3F, SEMA3G, SEMA4C, SEMA4F, SEMA5B, SEMA7A, SERF1A, SERPINA11, SERPINA9, SERPINB9, SERPINF1, SERPINF2, SETD1A, SETD7, SFRP1, SFRP2, SFTPA1, SFXN4, SGCB, SGMS2, SGSH, SGSM2, SH3BGRL3,
SH3BP2, SH3PXD2A, SH3RF3, SH3TC1, SHB, SHBG, SHISA4, SHISAL1, SHLD2, SIAE, SIDT1, SIDT2, SIT1, SKAP2, SKOR1, SLBP, SLC13A2, SLC16A11, SLC16A12, SLC1A4, SLC23A3, SLC25A1, SLC25A37, SLC25A44, SLC25A45,
SLC26A10P, SLC26A7, SLC26A8, SLC28A3, SLC2A1, SLC30A7, SLC34A3, SLC35B1, SLC35D2, SLC35E3, SLC35G2, SLC35H1, SLC36A1, SLC36A2, SLC37A2, SLC38A7, SLC39A9, SLC43A2, SLC45A1, SLC45A4, SLC46A3, SLC47A1, SLC4A8, SLC4A9, SLC6A17,
SLC6A20, SLC6A4, SLC6A6, SLC6A8, SLC7A1, SLC9A4, SLC9A8, SLCO5A1, SLFN12, SLITRK3, SMAD1, SMARCB1, SMARCC2, SMARCE1, SMIM15, SMURF1, SMYD3, SNAI2, SNAPC5, SNCG, SNORA41, SNORD52, SNRNP200, SNRNP27, SNRPB,
SNTA1, SNTB1, SNX27, SNX31, SOCS3, SOD2, SORBS3, SORCS3, SORT1, SOX1, SOX12, SOX13, SOX9, SPAG11A, SPATA17, SPATA31G1, SPDYA, SPHK1, SPI1, SPIB, SPINK1, SPINK4, SPINT3, SPR, SPTA1,
SRD5A2, SREBF1, SRGAP3, SRRD, SRRM1, SRSF12, SSH2, SSH3, SSR3, SSU72, SSUH2, ST14, ST3GAL1, ST6GAL1, ST6GALNAC4, ST6GALNAC6, STAT4, STAT6, STIP1, STK11, STK31, STK32A, STMN1, STN1, STRA8,
STRIP1, STUM, STXBP5, STXBP5L, STXBP6, SUFU, SUGCT, SULT1C2, SULT1D1P, SUSD2, SV2B, SWSAP1, SYNPO, SYNPO2L, SYT4, TAAR2, TAAR9, TACC1, TAF15, TAF4, TAF5L, TAFA2, TAFA3, TAFA5, TAGLN3,
TAMALIN, TANC2, TARS1, TBC1D24, TBC1D2B, TBC1D9B, TBL1X, TCEA2, TCF19, TCF20, TCP11X2, TDH, TDRD6, TDRD9, TEAD4, TECTA, TEDC1, TEDDM1, TEKT1, TEKT4, TEKTL1, TERT, TESK1, TESK2, TEX44,
TEX55, TFAP2C, TFAP4, TFDP1, TFF2, TFF3, TGIF1, TH, THADA, THAP3, THBS1, THBS3, THBS4, THNSL2, THPO, THSD7A, THTPA, TIA1, TIMCC, TIMM10, TIMM22, TINF2, TIPE1, TLCD1, TLCD3B,
TLL2, TLN1, TLN2, TM4SF20, TM4SF5, TM9SF4, TMC8, TMCC2, TMCO1, TMED10, TMED2, TMED4, TMEM101, TMEM107, TMEM114, TMEM130, TMEM131L, TMEM139, TMEM144, TMEM14A, TMEM184A, TMEM198, TMEM201, TMEM203, TMEM217,
TMEM220, TMEM230, TMEM247, TMEM270, TMEM40, TMEM44, TMEM63B, TMEM72, TMEM87B, TMIE, TMIGD1, TMPRSS11A, TMPRSS15, TMPRSS9, TNFRSF13C, TNFRSF1B, TNFRSF21, TNFSF11, TNFSF12-TNFSF13, TNFSF4, TNN, TNRC18, TOP1MT, TOPBP1, TOR4A,
TOX, TP53, TPCN2, TPO, TPSB2, TRADD, TRAF4, TRAF5, TRANK1, TRAPPC3, TRAPPC3L, TRAPPC5, TRAPPC8, TRARG1, TRIL, TRIM34, TRIM56, TRIP10, TRMT10A, TRMT13, TRMT61B, TROAP, TRPC1, TRPM4, TRPV2,
TRPV4, TRUB1, TSACC, TSEN54, TSHR, TSLIG3A, TSPAN15, TSPYL1, TTC19, TTC23L, TTC24, TTC5, TTC9B, TTLL10, TTLL6, TTYH3, TUBA1B, TUBA3E, TUBB, TUBGCP2, TULP3, TVP23A, TXN2, TXNDC9, TYW2,
TYW3, UBE2G2, UBE2H, UBE2L6, UBE2Q1, UBE2S, UBE2V1, UBLCP1, UBR7, UBTF, UGCG, UGGT2, UGT2B10, UHMK1, UMODL1, UMPS, UNC45B, UNC5B, UPK1A, UPK2, UPK3BL1, UQCC1, UQCR11, UQCRC1, URAD,
UROD, USP29, USP31, USP7, UTP11, UTP18, VAMP1, VASH2, VAV1, VCPKMT, VDAC3, VEGFC, VIM, VMO1, VPREB3, VPS18, VPS37B, VSTM2B, VSX1, VWA7, WDFY3, WDFY4, WDR18, WDR38, WDR4,
WDR48, WDR83, WDTC1, WFIKKN2, WHRN, WIF1, WNT5A, WNT5B, WNT8A, WSB2, WWOX, XBP1, XDH, XKR6, YAE1, YARS2, YBX2, YEATS4, YIPF7, YKT6, YWHAH, ZBTB34, ZBTB39, ZBTB4, ZBTB40,
ZBTB44, ZBTB46, ZBTB49, ZC2HC1C, ZDHHC1, ZDHHC19, ZDHHC7, ZER1, ZFP90, ZFYVE16, ZFYVE27, ZMYM6, ZMYND8, ZNF189, ZNF219, ZNF3, ZNF420, ZNF423, ZNF426, ZNF471, ZNF496, ZNF638, ZNF639, ZNF652, ZNF653,
ZNF667, ZNF689, ZNF691, ZNF703, ZNF787, ZP3, ZPBP2, ZSCAN10
